respiratory electron transport chain (GO:0022904)
Danio rerio, FishEnrichr library GO Biological Process 2018

Set type: genes annotated to a Gene Ontology biological process

Genes (43):
cox4i1 cox4i1l cox4i2 cox5aa cox5ab cox5b2 cox5ba cox5bb cox6a1 cox6a2 cox7c cyc1 d2hgdh etfdh ndufa10 ndufa7 ndufaf1 ndufs6 ndufs8a ndufs8b ndufv1 ndufv2 pmpcb prkn sdha
sdhaf2 sdhb sdhc sdhda sdhdb slc25a12 slc25a13 slc25a18 slc25a22a slc25a22b slc25a55a slc25a55b uqcc3 uqcrb uqcrc1 uqcrfs1 uqcrh uqcrq
